Pathway: Threonine and 2-Oxobutanoate Degradation
Species: Rattus norvegicus
Database: SMPDB, Enrichment Map gene sets
Identifier: SMP0000452
Note: members projected from human orthologs

Genes (6):
- Bckdha (branched chain keto acid dehydrogenase E1 subunit alpha)
- Bckdhb (branched chain keto acid dehydrogenase E1 subunit beta)
- Dbt (dihydrolipoamide branched chain transacylase E2)
- Dld (dihydrolipoamide dehydrogenase)
- Pccb (propionyl-CoA carboxylase subunit beta)
- Sds (serine dehydratase)
